ZNF10 (zinc finger protein 10)
Homo sapiens, ChEA3 tissue library, lymphatic

Content: genes co-expressed with the factor in samples of this tissue

Co-expressed genes (300):
DNAJA4, DNAJB1, HSPA1B, HSPA1A, SYCP2L, HSPA6, CHORDC1, IER5, RGS2, KMT5C, HSPA7, HSPH1, MEX3B, HSPD1P18, PPP1R15A, ACTRT3, NSG1, MTCYBP21, OTUD1, C19orf84, IL31, HSPD1, TRH, ALOXE3, IGLVVI-22-1,
IGHE, GOLGA6L9, MTND6P21, FBXL14, DNAJB9, CLK1, PLCH2, JUN, WTAP, FAM81A, HSP90AA1, ZNF263, GSDME, ZMAT1, RP11-287D1.3, RP11-1319K7.1, RP11-195E2.2, TECR, DLX4, GPRASP1, EPGN, TSPYL2, CTD-2547E10.3, RP11-216L13.21, ZCCHC12,
IFRD1, TSSK3, IRGM, MTND5P1, ARC, YTHDC1, RP11-811I15.1, SRRM5, PRAMENP, HSPB1, AGBL2, WDR88, IGLV10-67, CEP95, RP11-119H12.4, RP11-762H8.2, WASF5P, UBC, IGSF11, RP11-147I3.1, KANSL2, AUTS2, TAL2, SUCO, LOC401913,
PIGA, ZFAND2A, KRTAP16-1, INSM1, RP11-404F10.6, RP11-61N20.3, GPCPD1, NASP, TAF7, ADAM11, BRICD5, MAFA, NAP1L2, CHRNA10, ELAVL3, ZCCHC8, CEP126, KIF5C, RP11-163E9.2, NXF1, RASD2, CNKSR2, OFD1, DDIT3, ELOVL2,
MSH4, C17orf107, RGS12, FAM86C2P, RP11-20I20.1, SLC25A36, SLC18B1, CLEC18C, ZNF331, SRRM3, HSD17B7P2, ZNF84, NHLH1, CYP2D8P, METAP1D, RIC3, ASIC4, BCRP4, DNAJA1, OR7E22P, ATP8A2, AC026954.6, ZNF595, KCNQ2, CLDN23,
MC2R, PRMT9, PHB1P5, CNR1, BEND4, AC145141.1, RHBDL1, RPH3A, TCP10L3, CCDC187, RPL7P50, CTB-16J4.1, CDK5R2, KCNQ3, TSC1, ABCA5, CFAP184, PBOV1, HCN3, ZNF266, GON4L, GVQW1, CD164L2, HOOK1, ARHGEF9,
KCNMB3P1, PMCHL2, MTND3P22, MROH8, AC000095.9, CICP9, AQP10, SLC47A2, PIP5KL1, TCEAL5, CCNT2, RSRC2, FMR1, RCOR2, DUSP8, DPP10, C3orf62, CHEK2P2, MRPL1, ACTL6B, MYO3A, CCER2, SLITRK1, CELF3, PRKG2,
BRAFP1, PANX3, BEST2, CPNE6, RP6-159A1.2, VTI1BP4, BCAS2, ATOH1, SHISAL2B, AVIL, MTCO3P43, AQP4, C18orf63, RP11-249L21.4, CBLL2, KCNJ18, SHC1P1, BARHL1, RP11-240E2.2, RP11-697H10.1, MT3, NEUROD4, AL357140.1, RPS3AP34, TMEM215,
RP11-321E2.8, YWHAZP4, PSAPL1, AC136352.2, CHRNA6, RP1-4G17.5, CRHR2, DNAJB3P, RP11-321E2.9, SLC8A2, SGO1P1, SALL3, POU4F2, FAM90A17, KCNH1, CTC-575C13.4, USH1G, DUX4L32, RP1-203P18.1, REXO1L6P, DPY19L2P1, RP11-551G24.3, AKIRIN1P1, RP11-568G20.2, HMGB1P46,
CRIPTOP2, ACRV1, ZNF676, RP11-321E2.7, RP11-529F4.1, CHCHD2P6, RP11-713C19.2, AK4P6, YPEL5P3, RP11-447H19.2, RP11-272P10.3, UNCX, CUL4AP1, XPOTP1, LUZP4, OR7C1, FAM166AP2, VN1R69P, SEZ6L, AC004022.8, MTCO1P21, RP11-234A1.1, C2orf69P3, AL356806.3, SOD2P1,
MTND1P35, DYNLL1P1, PKIB, GRXCR1, SOX1, AC009948.7, PCDHB18P, UBE2V1P11, EZH2P1, SYT8, PCDH8, FDPSP2, RP11-311D14.1, MTND5P8, KCND2, RP11-25J3.2, AC092568.1, IRX2, ZNF859P, SAGE2P, MSI1, POU1F1, RP5-837M10.1, RPS3AP39, ADAM24P,
RP11-666O2.4, RP3-481A17.1, SINHCAFP2, TFAP2B, TMEM253, SNRPD2P1, REPS1, SPMAP2, OR4C13, OR4D9, RP11-552O4.2, SLC31A1P1, TMEM25, AC104131.1, OSBPL9P2, CTC-441N14.4, GAPDHP24, RAX, GRID2IP, EIF4BP2, RPL18AP15, USH2A, RP13-492C18.2, KCTD9P3, ZNF536
